PMC10290283-biol-2022-0622-sm3.pdf-170-MAPK12 MAPK12
Homo sapiens, Enrichr library Rummagene kinases

Study: PMC10290283
Set type: gene sets mined from supplementary tables of open-access papers
Resource: https://rummagene.com/

Genes (37):
ADSS1, AGBL4, ATG16L2, ATP2A3, BUB1B-PAK6, CHI3L1, CLSTN3, CYYR1, DNAAF1, DPP8, EN1, EOGT, HASPIN, IKBKE, KTN1, LAPTM4A, MAPK9, MCUB, MIMS1, MRPL24, MRPS2, MTCL2, NID2, NPFF, NYAP1,
OSTF1, PAK6, PIP5KL1, PNRC1, PTS, SCYL2, SHCBP1, SLC25A20, SLC5A4, SMOX, SNAPC2, SRSF8
